Disease: hereditary nonpolyposis colorectal cancer type 5
Species: Caenorhabditis elegans
Database: Alliance of Genome Resources disease annotations
Description: A Lynch syndrome that has material basis in heterozygous mutation in the MSH6 gene on chromosome 2p16.
Identifier: DOID:0070272
Synonyms: hereditary nonpolyposis colon cancer type 5; HNPCC5; Lynch syndrome 5
Parent terms: is a Lynch syndrome
Evidence codes: IEA electronic annotation

Associated genes (1):
- msh-6 (DNA mismatch repair protein): implicated via orthology, IEA based on MSH6 (Hsa), Msh6 (Rno)
